Organism: Drosophila melanogaster
Source: FlyEnrichr library GO Biological Process 2018
Set type: genes annotated to a Gene Ontology biological process

Genes (140):
- Vps16A (Vacuolar protein sorting 16A)
- numb (numb)
- PGRP-LB (Peptidoglycan recognition protein LB)
- ct (cut)
- O-fut1 (O-fucosyltransferase 1)
- TM9SF2 (Transmembrane 9 superfamily protein member 2)
- Eph (Eph receptor tyrosine kinase)
- Gprk1 (G protein-coupled receptor kinase 1)
- ImpL2 (Ecdysone-inducible gene L2)
- tow (target of wingless)
- uif (uninflatable)
- spdo (sanpodo)
- Dap160 (Dynamin associated protein 160)
- Eps-15 (Epidermal growth factor receptor pathway substrate clone 15)
- Myc (Myc)
- wrd (well-rounded)
- pnt (pointed)
- trbl (tribbles)
- Alk (Anaplastic lymphoma kinase)
- Tom (Twin of m4)
- krz (kurtz)
- Ret (Ret oncogene)
- ihog (interference hedgehog)
- drl (derailed)
- dnt (doughnut on 2)
- Pten (Phosphatase and tensin homolog)
- Ror (Ror)
- Galphaq (G protein alpha subunit q)
- Egfr (Epidermal growth factor receptor)
- Mmp2 (Matrix metalloproteinase 2)
- pirk (poor Imd response upon knock-in)
- Nedd4 (Nedd4)
- Arr2 (Arrestin 2)
- nkd (naked cuticle)
- btl (breathless)
- Spn88Ea (Serpin 88Ea)
- Gug (Grunge)
- dx (deltex)
- Sdr (Secreted decoy of InR)
- gig (gigas)
- srl (spargel)
- Cam (Calmodulin)
- puf (puffyeye)
- Tie (Tie-like receptor tyrosine kinase)
- Pvr (PDGF- and VEGF-receptor related)
- sbb (scribbler)
- Socs36E (Suppressor of cytokine signaling at 36E)
- dock (dreadlocks)
- SkpA (SKP1-related A)
- l(2)gd1 (lethal (2) giant discs 1)
- Usp12-46 (Ubiquitin-specific protease 12/46)
- BI-1 (Bax Inhibitor-1)
- sev (sevenless)
- Su(fu) (Suppressor of fused)
- hyd (hyperplastic discs)
- dsh (dishevelled)
- Pka-C1 (Protein kinase, cAMP-dependent, catalytic subunit 1)
- pk (prickle)
- cdi (center divider)
- Gprk2 (G protein-coupled receptor kinase 2)
- Cul1 (Cullin 1)
- pigs (pickled eggs)
- Smr (Smrter)
- dor (deep orange)
- mts (microtubule star)
- Drl-2 (Derailed 2)
- AP-1mu (Adaptor Protein complex 1, mu subunit)
- foxo (forkhead box, sub-group O)
- Hey (Hairy/E(spl)-related with YRPW motif)
- Ser (Serrate)
- Su(dx) (Suppressor of deltex)
- smo (smoothened)
- shrb (shrub)
- lwr (lesswright)
- nec (necrotic)
- peg (pegasus)
- rumi (rumi)
- heix (heixuedian)
- cos (costa)
- slmb (supernumerary limbs)
- insv (insensitive)
- TM9SF4 (Transmembrane 9 superfamily protein member 4)
- phyl (phyllopod)
- sty (sprouty)
- Apc2 (Adenomatous polyposis coli 2)
- shams (shams)
- Uba3 (Ubiquitin-like activating enzyme 3)
- swm (second mitotic wave missing)
- CkIalpha (Casein kinase Ialpha)
- lz (lozenge)
- H (Hairless)
- tor (torso)
- dally (division abnormally delayed)
- stan (starry night)
- casp (caspar)
- Tsc1 (Tsc1)
- Pp4-19C (Protein phosphatase 19C)
- rdx (roadkill)
- Vps2 (Vacuolar protein sorting 2)
- wdb (widerborst)
- fz (frizzled)
- bun (bunched)
- insb (insensible)
- NimA (Nimrod A)
- l(2)gl (lethal (2) giant larvae)
- fng (fringe)
- Pp2A-29B (Protein phosphatase 2A at 29B)
- crb (crumbs)
- asf1 (anti-silencing factor 1)
- gro (groucho)
- DnaJ-1 (DnaJ-like-1)
- Utx (Utx histone demethylase)
- Ddr (Discoidin domain receptor)
- STUB1 (STIP1 homology and U-box containing protein 1)
- HDAC1 (Histone deacetylase 1)
- Cad96Ca (Cadherin 96Ca)
- senju (senju)
- Roc1a (Regulator of cullins 1a)
- Ptp61F (Protein tyrosine phosphatase 61F)
- Vps4 (Vacuolar protein sorting 4)
- crol (crooked legs)
- lt (light)
- Traf6 (TNF-receptor-associated factor 6)
- Uvrag (UV-resistance associated gene)
- Mlf (Myelodysplasia/myeloid leukemia factor)
- sgg (shaggy)
- Cby (Chibby)
- Fmr1 (Fragile X messenger ribonucleoprotein 1)
- Arr1 (Arrestin 1)
- CG10702 (uncharacterized protein)
- InR (Insulin-like receptor)
- CG3277 (uncharacterized protein)
- Raf (Raf oncogene)
- Nrk (Neurospecific receptor kinase)
- Sulf1 (Sulfated)
- car (carnation)
- CG15537 (uncharacterized protein)
- Pli (Pellino)
- HDAC4 (Histone deacetylase 4)
- UbcE2M (NEDD8-conjugating enzyme UbcE2M)

Set: negative regulation of signal transduction (GO:0009968)
